# cell cycle progression in metaphase: arrested

Organism: Saccharomyces cerevisiae S288C
Source: Saccharomyces Genome Database phenotype annotations

Progression of cells through metaphase during M phase of the mitotic cell cycle.

Genes whose perturbation gives this phenotype (13):
- CDC48 (AAA family ATPase CDC48): conditional, classical genetics, elevated temperature (38.5°C), spindle-checkpoint dependent arrest in metaphase, as large-budded cells with a short misaligned spin PMID:20483956
- MAD2 (spindle checkpoint protein MAD2): overexpression, classical genetics, alpha-factor block release, SAC hyperactivation results in transient arrest as large budded cells with undivided nuclei, metapha PMID:21098112
- ARP4 (Arp4p): conditional, classical genetics, elevated temperature (37°C), cells arrest at G2/M, with increased proportion of cells in metaphase, and decreased proportion of t PMID:17452364
- STU2 (Stu2p): repressible, classical genetics, greater than 70% of cells arrest in metaphase PMID:28004422
- CDC23 (anaphase promoting complex subunit CDC23): conditional, classical genetics, elevated temperature (37°C) PMID:7736579
- SCM3 (Scm3p): repressible, classical genetics, arrest as large budded cells, with a 2N DNA content at the metaphase spindle checkpoint PMID:17569568
- STU1 (Stu1p): repressible, classical genetics, greater than 70% of cells arrest in metaphase PMID:28004422
- MIF2 (Mif2p): conditional, classical genetics, elevated temperature (37°C), 80% of accumulated large budded cells had a short spindle and a single DNA mass PMID:14581449
- SHP1 (protein phosphatase regulator SHP1): repressible, classical genetics, gradual arrest as large-budded cells with 2N DNA content, short spindles that accumulate Pds1p after PMID:20483956
- CLF1 (Clf1p): repressible, classical genetics, arrest in metaphase with intact, fully formed spindles PMID:11973290
- CSE4 (centromeric DNA-binding histone H3-like protein CSE4): overexpression, classical genetics, 75% of cells overexpressing the stable toxic protein arrest with large buds (compared to 21% in wt); PMID:15530401
- RPN9 (proteasome regulatory particle lid subunit RPN9): null, classical genetics, elevated temperature (37°C), accumulated >80% dumbbell-shaped cells with a single short-spindled nucleus at the isthmus PMID:11295494
- RIO1 (protein kinase RIO1): reduction of function, classical genetics, mitotically arrested cells contain a single DNA mass at the bud neck with short metaphase spindles ( PMID:11972772; repressible, classical genetics, mitotically arrested cells contain a single DNA mass at the bud neck and 71.5% display a short metap PMID:11972772
